# glucocorticoid deficiency 4 with or without mineralocorticoid deficiency

Organism: Caenorhabditis elegans
Source: Alliance of Genome Resources disease annotations
Evidence codes: IEA electronic annotation

A familial glucocorticoid deficiency that has material basis in homozygous or compound heterozygous mutation in the NNT gene on chromosome 5p12.

Associated genes (1):
- nnt-1 (NAD(P) transhydrogenase, mitochondrial): implicated via orthology, IEA based on NNT (Hsa)

Identifier: DOID:0061243
Synonyms: GCCD4; Glucocorticoid Deficiency 4
Parent terms: is a autosomal recessive disease; is a familial glucocorticoid deficiency; is a Adrenal Insufficiency
